microRNA set: NONHSAG017319
Species: Homo sapiens
Database: miEAA, NPInter precursor

microRNAs (2):
- hsa-mir-137
- hsa-mir-194-2
